Gene set: PMC7614775-EMS178742-supplement-Proteomics Table 2.pdf-77-PRKCB PRKCB
Species: Homo sapiens
Database: Enrichr library Rummagene kinases
Study: PMC7614775
Set type: gene sets mined from supplementary tables of open-access papers
Resource: https://rummagene.com/

Genes (52):
FSCN1, DIAPH1, CHD3, GAK, CBX4, PSMD6, KDM5C, RPRD2, KDM5A, PRKCG, PTPN6, DSTN, GBF1, ABCD3, IAH1, ZNF207, PTPN11, CHD4, SART1, EXOSC9, PRKCA, TAB2, RANBP3, VAC14, CTDP1,
PREP, IRAK3, UPF1, MAP1S, CBR1, KDM5D, NIBAN3, ALDH7A1, GCN1, NCOA5, METTL13, ANXA11, TRIM56, ARL6IP4, MBNL1, FOCAD, RIPOR1, AQR, NELFA, TBC1D2, STK10, PIK3C2A, COMTD1, FLNB, CAND1,
TMPO, PPP2R5C
